# brain

Organism: Homo sapiens
Source: Harmonizome dataset GeneRIF Biological Term Annotations
Set type: biological term
Association: gene-biological term associations from literature-supported statements describing functions of genes
Measurement: association by literature curation

1: The portion of the vertebrate central nervous system that constitutes the organ of thought and neural coordination, includes all the higher nervous centers receiving stimuli from the sense organs and interpreting and correlating them to formulate the motor impulses, is made up of neurons and supporting and nutritive structures, is enclosed within the skull, and is continuous with the spinal cord through the foramen magnum. Also named encephalon. 2: A nervous center in invertebrates comparable in position and function to the vertebrate brain. (BRENDA Tissue and Enzyme Source Ontology, BTO_0000142)

Genes (1642):
ABAT, ABCA1, ABCA2, ABCA7, ABCA8, ABCB1, ABCC1, ABCC2, ABCC8, ABCD1, ABCG2, ABCG4, ABL1, ACAD10, ACAD9, ACE, ACE2, ACHE, ACOT8, ACSS2, ACTA1, ACTL6B, ACVRL1, ADAM10, ADAM17,
ADAM19, ADAM22, ADAM23, ADAM9, ADAMTS1, ADAMTS13, ADAMTS4, ADAMTS8, ADAP1, ADARB1, ADCY7, ADCYAP1, ADCYAP1R1, ADGRB1, ADGRB2, ADGRB3, ADGRG1, ADIPOQ, ADM, ADORA1, ADORA2A, ADRA1A, ADRA2A, ADRA2B, ADRA2C,
ADRB1, ADRB2, AGER, AGMAT, AGO2, AGT, AGTR1, AGTR2, AHI1-DT, AHSG, AICDA, AIP, AKR1B1, AKR1C1, AKR1C3, AKR7A2, AKT1, AKT3, ALB, ALCAM, ALDH1A1, ALDH5A1, ALDH7A1, ALK, ALKBH2,
ALOX12, ALOX15, ALOX5AP, ALPL, AMPD2, AMPH, ANGPT1, ANGPT2, ANGPTL4, ANK3, ANKK1, ANKS1B, ANOS1, ANP32A, ANP32E, ANXA1, ANXA4, AOC3, AP1S2, AP3B2, APAF1, APBA1, APC, APCS, APEX1,
APLN, APLNR, APOA1, APOC1, APOD, APOE, APP, AQP1, AQP4, AQP5, AQP9, ARHGAP21, ARHGAP26, ARHGAP32, ARHGDIA, ARHGEF2, ARHGEF28, ARHGEF4, ARHGEF40, ARID1B, ARL4D, ARMS2, ARSA, ARX, ASCL1,
ASIC1, ASNS, ASPA, ASPM, ATF2, ATF6, ATM, ATN1, ATP10A, ATP13A2, ATP2B1, ATP2B2, ATP2C1, ATP5F1B, ATP6AP2, ATP7B, ATXN3, ATXN7, ATXN8OS, AUNIP, AVP, AXIN1, AZIN2, B2M, B3GALNT2,
BAALC, BAAT, BACE1, BACE2, BACH1, BAG3, BARD1, BASP1, BCAN, BCAS3, BCAT1, BCAT2, BCHE, BCL11A, BCL2, BCL2A1, BCL2L2, BCYRN1, BDNF, BECN1, BEX1, BEX2, BHLHE40, BICC1, BIN1,
BIRC5, BLCAP, BLMH, BMI1, BMP2, BMP4, BMPR1A, BNIP1, BNIP3, BPTF, BRAF, BRCA1, BRCA2, BRI3BP, BRMS1, BSCL2, BSG, BTBD8, C19orf12, C1QBP, C2CD2L, C3, C4BPA, C5, C5AR1,
C5AR2, C9orf72, CA10, CA2, CA4, CA7, CA9, CABYR, CACNA1C, CACNA1G, CACNA1H, CADM1, CALB1, CALHM1, CALM2, CALY, CAMK2A, CAMK2B, CANX, CAPN1, CAPN2, CAPNS2, CARTPT, CASK, CASP14,
CASP3, CASP7, CASP8, CASP9, CASR, CAST, CAT, CAV1, CAVIN3, CBS, CC2D1A, CCDC30, CCL2, CCL3, CCL5, CCM2, CCN2, CCND1, CCR2, CCR5, CD14, CD163, CD200, CD209, CD24,
CD248, CD274, CD33, CD34, CD4, CD40, CD44, CD47, CD48, CD59, CD68, CD82, CD99, CDC42, CDH1, CDH2, CDH5, CDK1, CDK14, CDK18, CDK3, CDK5, CDK5R1, CDKL5, CDKN1C,
CEACAM1, CEACAM5, CEBPB, CENPU, CEP152, CEP290, CES3, CETP, CFAP221, CFAP410, CFH, CFL1, CFTR, CHAF1B, CHAT, CHGA, CHI3L1, CHL1, CHMP2B, CHRM2, CHRNA3, CHRNA4, CHRNA5, CHRNA6, CHRNA7,
CHRNB2, CIB1, CIZ1, CKB, CLCA1, CLCN1, CLCN2, CLDN1, CLDN5, CLIC2, CLN3, CLN5, CLPB, CLU, CNN3, CNP, CNPY2, CNR1, CNR2, CNSN, CNTF, CNTN1, CNTNAP2, COASY, COL17A1,
COL18A1, COL4A1, COMT, COPS4, COPS5, CORIN, CP, CPA4, CPA6, CPAP, CPNE3, CPT2, CR1, CR2, CRBN, CREB1, CREM, CRH, CRMP1, CRP, CRPPA, CRTC1, CRYAB, CRYM, CSF2,
CSF2RA, CSF3, CSF3R, CSNK1D, CSNK1E, CSNK2A1, CSPG4, CST3, CST6, CTAGE1, CTF1, CTNNA3, CTNNB1, CTNS, CTSB, CTSD, CTSK, CTSL, CTSS, CTXN3, CX3CL1, CX3CR1, CXADR, CXCL1, CXCL10,
CXCL11, CXCL12, CXCL13, CXCL16, CXCL8, CXCL9, CXCR2, CXCR3, CXCR4, CYBB, CYCS, CYGB, CYP11A1, CYP19A1, CYP1A1, CYP1B1, CYP26B1, CYP27A1, CYP27B1, CYP2A6, CYP2C19, CYP2D6, CYP2U1, CYP3A4, CYP46A1,
D2HGDH, DAB1, DAG1, DAGLA, DAO, DAOA, DAPK1, DARS1, DARS2, DCDC1, DCK, DCX, DDHD1, DDIT3, DEFB4A, DENND2B, DGKH, DGUOK, DHCR24, DIO2, DIO3, DISC1, DKK1, DKK4, DLG4,
DLX5, DMBT1, DMD, DNAJB2, DNAJC15, DNMT1, DNMT3B, DOP1B, DPP4, DPYSL2, DPYSL3, DPYSL4, DRD1, DRD2, DRD3, DRD4, DSC3, DTNBP1, DYNC1H1, DYRK1A, E2F1, ECE1, EDN1, EDN2, EEF1A2,
EFEMP1, EFHC1, EFNA1, EFNA3, EFNA4, EGF, EGFR, EGR1, EGR3, EIF2A, EIF2B5, EIF2S1, EIF4E, EIF4EBP1, EIF4EBP2, ELAVL4, ELP4, EMX2, ENAH, ENC1, ENG, ENO1, ENO2, ENPEP, ENPP6,
EPAS1, EPHA2, EPHA4, EPHB4, EPHX2, EPM2A, EPM2AIP1, EPO, EPOR, ERBB2, ERBB3, ERBB4, ERCC1, ERLIN2, ERMN, ERVW-1, ESCO2, ESR1, ESR2, ETS1, EZR, F11R, F2, F2R, F2RL1,
F3, F5, FA2H, FAAH, FABP3, FABP5, FABP7, FADD, FADS1, FAIM2, FAM162A, FAS, FASLG, FBXO7, FCGR1A, FEV, FEZ1, FGD1, FGF10, FGF2, FGF20, FGF5, FGFR1, FGFR2, FHIT,
FKBP4, FKRP, FKTN, FLT1, FLT3LG, FMO1, FMR1, FN1, FNDC5, FOLH1, FOS, FOSB, FOXA1, FOXG1, FOXM1, FOXP1, FOXP2, FOXP3, FRMD7, FSHR, FST, FTH1, FTO, FURIN, FUT4,
FXN, FYN, GAB2, GABBR1, GABRA1, GABRA2, GABRA5, GABRR3, GAD1, GAD2, GADD45A, GAPDH, GAREM1, GATA3, GATA4, GATA6, GATD3, GBA1, GBA2, GBE1, GCG, GCK, GDI2, GDNF, GFAP,
GGA3, GH1, GHR, GHRH, GHRL, GJA1, GJB2, GJC2, GLG1, GLI2, GLP1R, GLRX2, GLRX3, GLS, GLS2, GLTP, GLUD1, GLUD2, GLUL, GNAI2, GNAL, GNAO1, GNAQ, GNAS, GNL3,
GNMT, GNRH1, GNRHR, GPATCH1, GPHN, GPR132, GPR139, GPR4, GPR61, GPR85, GPRASP1, GPRASP3, GPRC6A, GPS2, GPSM2, GPX1, GRB10, GRIA1, GRIA2, GRIA3, GRID1, GRIN1, GRIN2A, GRIN2B, GRIN3A,
GRK1, GRK2, GRK3, GRM2, GRM3, GRM5, GRN, GRP, GSK3A, GSK3B, GSN, GSTM1, GSTO1, GSTO2, GSTP1, GSTT1, GUCY1B1, GUSB, GZMB, HAMP, HAP1, HAPLN2, HAPLN4, HAVCR1, HBA2,
HBB, HCN4, HCRT, HDAC1, HDAC11, HDAC2, HDAC6, HDAC9, HEPH, HES1, HES5, HEXB, HFE, HGF, HIF1A, HINT1, HK1, HK2, HLA-A, HLA-B, HLA-DRA, HLA-DRB1, HLA-DRB5, HMCES, HMOX1,
HNMT, HNRNPA1, HNRNPA2B1, HOMER1, HOPX, HP, HPSE, HPX, HRAS, HRH1, HRH3, HS3ST2, HS3ST4, HS3ST5, HSD11B1L, HSD17B10, HSD17B4, HSF1, HSP90B1, HSPA12A, HSPA1A, HSPA4, HSPA5, HSPA8, HSPA9,
HSPBAP1, HSPD1, HSPG2, HTR1A, HTR1B, HTR2A, HTR2B, HTR2C, HTR3A, HTR3B, HTR6, HTR7, HTRA1, HTRA2, HTT, HVCN1, HYAL2, IAPP, ICAM1, ICAM5, ID1, ID2, ID3, ID4, IDE,
IDH1, IDH2, IDO1, IDUA, IER3IP1, IFI30, IFNAR1, IFNB1, IFNG, IFT25, IGF1, IGF1R, IGF2, IGFBP2, IGFBP3, IGFBP6, IGFBP7, IGFL1, IGSF11, IL10, IL12A, IL12B, IL13RA2, IL15, IL15RA,
IL17A, IL17C, IL18, IL1A, IL1B, IL1R1, IL1RAPL1, IL1RN, IL2, IL20, IL2RA, IL3, IL33R, IL34, IL4, IL6, IL6R, IL7, IMMT, IMPA2, INHA, INHBA, INHBC, INS, INSR,
IRAK4, IRF2BPL, IRS4, ISCA1, ISG15, ITGA2, ITGA3, ITGA5, ITGA6, ITGAE, ITGAM, ITGAV, ITGAX, ITGB1, ITGB2, ITGB3, ITGB4, ITGB5, ITGB6, ITGB8, ITM2B, ITPKB, ITSN1, JAM3, JMY,
JPT1, JUN, KANK1, KATNB1, KCNA3, KCNB1, KCNC1, KCNC2, KCNC4, KCNE2, KCNE4, KCNH1, KCNH2, KCNIP3, KCNIP4, KCNJ10, KCNJ11, KCNJ15, KCNJ6, KCNK10, KCNK2, KCNK9, KCNMA1, KCNQ1, KCNQ3,
KCTD12, KCTD8, KDM1A, KDR, KIAA0319, KIDINS220, KIF1B, KIF3A, KIF5B, KIFC1, KISS1, KIT, KITLG, KL, KLC1, KLC3, KLF4, KLF6, KLHL1, KLK6, KLK8, KNL1, KPNA1, KRAS, KRT5,
KRT75, KYAT1, L1CAM, L2HGDH, LAMA1, LAMA2, LAMA4, LAMB1, LAMB2, LAMC1, LAMP2, LARS2, LCN2, LDHA, LDLR, LEP, LEPR, LGALS1, LGALS3, LGI1, LGMN, LGR5, LIF, LIN7B, LINC00299,
LINGO1, LINS1, LIPG, LMNB1, LMO4, LMTK2, LMX1B, LOC100128226, LOC643387, LPAR1, LPAR2, LPCAT4, LPIN1, LPL, LRG1, LRP1, LRP4, LRRC15, LRRK2, LRRTM1, LSAMP, LTBP1, LTBP2, LTF, LYN,
MAGEA3, MAGEE1, MALAT1, MALRD1, MANF, MAOA, MAOB, MAP1B, MAP2, MAP2K1, MAP2K4, MAPK1, MAPK14, MAPK3, MAPK8, MAPK9, MAPT, MARK3, MARVELD2, MATK, MATR3, MBNL2, MBP, MC1R, MC4R,
MCM3, MCPH1, MDK, MDM2, MECP2, MED13L, MEGF10, MEIS2, MELK, MEP1B, MET, MFN2, MGAT5B, MGLL, MGMT, MICU1, MIF, MIR107, MIR125A, MIR125B1, MIR132, MIR137, MIR144, MIR145, MIR146A,
MIR149, MIR155, MIR196A2, MIR203A, MIR21, MIR210, MIR27A, MIR30A, MIR328, MIR339, MIR34A, MIR34B, MIR34C, MIR378A, MIR499A, MIR7-1, MIR92B, MLC1, MLH1, MME, MMP1, MMP10, MMP14, MMP19, MMP2,
MMP3, MMP7, MMP9, MMUT, MOG, MPG, MPO, MRI1, MRTFB, MSH2, MSRB2, MST1, MST1R, MT-CYB, MT-ND5, MT-TK, MT3, MTHFD1L, MTHFR, MTNR1A, MTNR1B, MTOR, MTUS1, MUC16, MUSK,
MVP, MX1, MXRA8, MYC, MYCN, MYD88, MYH2, MYLIP, MYO10, MYT1, NAAA, NACA, NAGLU, NAMPT, NANOG, NAT2, NAT9, NBEAL1, NCAM1, NCF1, NCOA1, NCOA2, NCOA3, NCS1, NCSTN,
NDRG1, NDRG2, NDRG3, NDRG4, NEB, NEDD4, NEDD4L, NEFH, NEFL, NEFM, NEGR1, NES, NETO2, NEURL1B, NEUROG1, NEWENTRY, NEXMIF, NF1, NF2, NFE2L2, NFKB1, NFKBIA, NGB, NGF, NGFR,
NHS, NKX2-1, NLGN2, NME1, NNT, NOS1, NOS2, NOS3, NOTCH1, NOTCH2, NOTCH3, NOTCH4, NOVA2, NOX4, NPAP1, NPAS3, NPPA, NPPB, NPR1, NPSR1, NPTN, NPW, NPY, NQO1, NR1H2,
NR1H3, NR1I3, NR2E1, NR3C1, NR3C2, NR4A1, NR4A3, NRDC, NRG1, NRG3, NRGN, NSD1, NT5E, NTF3, NTN1, NTRK2, NTRK3, OCLN, OGG1, OLFM3, OLIG1, OLIG2, OLR1, OPA1, OPCML,
OPHN1, OPN5, OPRD1, OPRK1, OPRM1, ORM1, OTX1, OTX2, OXT, OXTR, P2RX7, P2RY1, P2RY11, P2RY12, P2RY2, P2RY4, P2RY6, PADI2, PAFAH1B1, PANK2, PANX2, PAPSS1, PARK7, PAX6, PCDH11X,
PCDH11Y, PCK1, PCSK9, PDCD1LG2, PDE4A, PDE4B, PDE7A, PDGFA, PDGFB, PDGFRA, PDGFRB, PDK1, PDXK, PDXP, PDYN, PEA15, PECAM1, PELP1, PENK, PER2, PFKFB3, PFKFB4, PGF, PHACTR3, PHF20L1,
PHOX2B, PI4K2A, PIAS3, PICALM, PIK3CG, PINK1, PIP5K1C, PITRM1, PJA1, PKIB, PLA2G1B, PLA2G4A, PLA2G6, PLAT, PLAU, PLCB1, PLCD3, PLCG1, PLCH2, PLCL1, PLG, PLK1, PLP1, PLPPR5, PLTP,
PLVAP, PMCH, PMM1, PMS2, POMT1, POMT2, PON1, POU5F1, PPA1, PPARA, PPARG, PPARGC1A, PPFIA1, PPID, PPIL4, PPM1K, PPP1CA, PPP1R14C, PPP1R15A, PPP1R1B, PPP2CA, PPP2R2C, PPP3CA, PRAF2, PRDX1,
PRDX5, PRDX6, PREP, PRICKLE1, PRICKLE2, PRKACB, PRKAR2B, PRKCA, PRKCH, PRKCI, PRKN, PRL, PRNP, PROC, PROCR, PRODH, PROM1, PRSS1, PRSS3, PRSS33, PSEN1, PSEN2, PTBP1, PTBP2, PTCH1,
PTEN, PTGDS, PTGES3, PTGS1, PTGS2, PTH2, PTH2R, PTK2, PTK2B, PTPA, PTPRN2, PTTG1, PTX3, PWRN1, PXK, PYGM, QARS, QKI, QPCT, QRFP, RAB3C, RAB43, RAC1, RAC2, RAC3,
RACK1, RAD51, RAF1, RALBP1, RAPGEF2, RAPGEF3, RB1, RB1CC1, RBM4, RCAN1, RCOR1, RECQL, REG3A, RELA, RELN, REN, REST, RETN, RFX4, RFX7, RGN, RGS4, RHBDD1, RHEB, RHOA,
RIC3, RIC8B, RLN2, RLN3, RNLS, ROBO1, RORA, ROS1, RPP25, RPS6KA3, RPSA, RTEL1, RTKN, RTN4, RTN4R, RTRAF, RUNDC3B, RUNX3, RXRG, RXYLT1, S100A1, S100A10, S100A4, S100A7, S100B,
S1PR1, S1PR5, SACS, SAMHD1, SCGN, SCML2, SCN1A, SCN2A, SCN8A, SCNN1D, SCT, SDCBP, SELENBP1, SELENOM, SELENOP, SELPLG, SEPTIN2, SERPINA1, SERPINB5, SERPINE2, SERPINF1, SERPINI1, SETDB1, SETX, SEZ6L2,
SFMBT1, SGCE, SGK1, SH3BP1, SHANK3, SHBG, SHH, SIGLEC11, SIGMAR1, SIM1, SIRPA, SIRT1, SIX3, SLC10A4, SLC11A2, SLC12A2, SLC12A5, SLC16A1, SLC16A12, SLC16A2, SLC17A8, SLC18A1, SLC18A2, SLC19A3, SLC1A1,
SLC1A2, SLC1A3, SLC20A2, SLC22A15, SLC22A16, SLC22A3, SLC23A2, SLC24A4, SLC25A14, SLC25A15, SLC25A23, SLC29A1, SLC29A4, SLC2A1, SLC2A13, SLC2A2, SLC2A3, SLC2A4, SLC30A1, SLC30A10, SLC30A6, SLC37A4, SLC39A1, SLC39A12, SLC39A8,
SLC40A1, SLC4A7, SLC51B, SLC5A5, SLC67A1-AS, SLC6A11, SLC6A15, SLC6A2, SLC6A3, SLC6A4, SLC6A8, SLC6A9, SLC7A11, SLC8A1, SLC8A3, SLC9A1, SLCO1C1, SLCO2A1, SLCO3A1, SLIT2, SMAD6, SMARCAL1, SMARCB1, SMG1, SMS,
SMURF1, SNAP25, SNAPIN, SNCA, SNORD115-1, SNRNP70, SNRPN, SNX12, SOAT1, SOCS1, SOD1, SOD2, SOD3, SORL1, SOX10, SOX2, SOX4, SP1, SP100, SPARC, SPARCL1, SPAST, SPEF1, SPG7, SPINT1,
SPINT2, SPOCK2, SPP1, SPTA1, SPTAN1, SRC, SREBF2, SREK1, SREK1IP1, SRGAP2, SRPK1, SRR, SRSF1, SSTR1, SSTR2, SSX4, ST14, ST3GAL3, ST6GAL2, ST8SIA5, STAR, STAT1, STAT3, STAT5A, STC1,
STIL, STIM2, STK39, STMN2, STOX1, STS, STUB1, STXBP1, SUFU, SULT1A1, SULT1A3, SULT4A1, SUMO1, SUOX, SURF1, SUV39H1, SYK, SYN3, SYNGR1, SYVN1, TAAR1, TAAR2, TAAR3P, TAAR4P, TAAR5,
TAAR6, TAAR7P, TAAR8, TAAR9, TAC1, TAC3, TACR1, TAGLN3, TAP1, TAP2, TARDBP, TBP, TBX1, TCF4, TCF7L2, TERF1, TERT, TF, TFAM, TFAP2A, TGFB1, TGFB2, TGFBI, TGFBR2, TGIF1,
TGM1, TGM2, TH, THAP1, THBD, THBS2, THBS4, THOP1, THRB, THY1, TIAM2, TIMP1, TIMP2, TJP2, TK1, TLE6, TLN2, TLR2, TLR3, TLR4, TLR9, TMBIM6, TMEFF1, TMEM106B, TMEM18,
TMEM212, TMEM47, TNC, TNF, TNFAIP3, TNFRSF10A, TNFRSF10B, TNFRSF10C, TNFRSF10D, TNFRSF11A, TNFRSF12A, TNFRSF1A, TNFRSF6B, TNFRSF9, TNFSF10, TNFSF12, TNFSF13, TNFSF13B, TNFSF9, TNNI3, TNNT2, TNR, TOMM40, TOR1A, TP53,
TP73, TPH1, TPH2, TPP1, TPSAB1, TRA, TRAPPC9, TREX1, TRIM3, TRPC3, TRPM2, TRPM3, TRPV1, TRPV3, TRRAP, TSC1, TSC2, TSPAN12, TSPO, TTBK1, TTR, TTYH1, TTYH2, TUBA1A, TUBA8,
TUBB2B, TUBB3, TWNK, TYROBP, UBB, UBC, UBE2D1, UBE3A, UBE4B, UBQLN1, UBQLN2, UCHL1, UCN3, UCP2, UGCG, USF1, UTP11, UTRN, UTS2R, VAMP7, VASP, VCAM1, VCP, VDR, VEGFA,
VEGFC, VGF, VIP, VSNL1, VTN, VWF, WASL, WDR45, WDR6, WDR62, WDR83, WNK2, WNT1, WNT2, WT1, WWC1, XBP1, XIAP, XRCC1, XRCC3, YBX1, YEATS4, YWHAB, YWHAE, YWHAG,
YWHAQ, YWHAZ, ZAN, ZBTB18, ZC3H12A, ZIC2, ZIC5, ZMYND19, ZNF175, ZNF24, ZNF284, ZNF354C, ZNF468, ZNF568, ZNF746, ZNF804A, ZYX
